Kinase: ACVR1C (activin A receptor type 1C)
Organism: Homo sapiens
Source: KEA3, prePPI library
Content: binding partners predicted by PrePPI

Interacting proteins (558):
AAK1, ABCA1, ABHD5, ABL1, ABL2, ABTB2, ACHE, ACVR1, ACVR1B, ACVR1C, ACVR2A, ACVR2B, ACVRL1, ADIPOQ, ADNP, ADORA1, ADRA2A, ADRB1, ADRB2, AIPL1, AKT1, AKT2, AKT3, ALK, AMH,
ANGPTL3, ANK1, ANKRD37, ANKS4B, AP1B1, APOA1, APOB, APOC4, APOE, APP, AR, ARAF, ASB18, ATP1B1, ATP8B1, ATRN, AURKA, B4GALNT1, BAG3, BARD1, BBS2, BCAR1, BCHE, BCL2, BMP10,
BMP2, BMP3, BMP4, BMP6, BMP7, BMPR1A, BMPR1B, BMPR2, BMX, BRAF, BRCA1, BTK, CAMK1, CAMK2A, CAMK2D, CAMK2G, CAMKK1, CAMKK2, CAMKV, CARTPT, CASK, CAV1, CCKAR, CCNA1, CCNA2,
CCNB1, CCND1, CCND2, CCND3, CCNE1, CCNG1, CCNT1, CD36, CD74, CDC42BPG, CDK1, CDK11A, CDK11B, CDK13, CDK14, CDK18, CDK2, CDK4, CDK5, CDK5R1, CDK7, CDK8, CDK9, CDKL2, CDKL4,
CDKN2A, CFTR, CHD7, CHEK1, CHUK, CIDEA, CIDEC, CIT, CLK1, CLK2, CLK3, CLK4, COLEC12, COQ8A, CREB1, CRIPTO, CRP, CSNK1A1, CSNK1A1L, CSNK1D, CSNK1E, CSNK1G1, CSNK1G2, CSNK1G3, CSNK2A1,
CSNK2A3, CTNNB1, DAPK1, DAPK2, DAPK3, DCLK1, DCLK2, DIPK1A, DIPK1B, DOC2B, DRD2, DSTYK, DVL1, DYRK1A, DYRK1B, DYRK2, DYRK3, EDN1, EDN2, EDN3, EGFR, EGR1, EGR2, EIF2AK3, EIF2B5,
ENPP1, EP300, EPHA10, EPHA3, EPHA4, EPHA6, EPHA8, EPHB6, ERBB2, ERBB3, ERBB4, ERN2, ESR1, FADS1, FAM3D, FFAR1, FGF23, FGFR1, FGFR2, FGFR3, FHL2, FITM1, FITM2, FKBP1B, FKBP4,
FKBP5, FLNA, FRK, FST, FYN, GAB2, GAK, GCK, GDF10, GDF2, GDF3, GDF5, GDF6, GDF7, GDF9, GHR, GHRL, GHSR, GIP, GIPR, GLRA1, GLUD1, GM2A, GNA13, GNAI2,
GNAO1, GNAQ, GNAS, GNB1, GPAM, GPIHBP1, GRAP, GRB10, GRB14, GRB2, GRK1, GRK2, GRK5, GSK3A, GSK3B, HCAR3, HDAC1, HDAC2, HEPACAM, HEXB, HIPK3, HIPK4, HMGB1, HMGB2, HMGB3,
HMGB4, HNF1A, HNF4A, HRAS, HRH3, HSF1, HSP90AA1, HSP90AB1, HTRA2, IFNG, IGF1R, IGSF11, IKBKB, IKZF1, IKZF4, IL1B, IL1RAPL1, IL6, ILK, ING4, ING5, INHA, INHBA, INHBB, INSR,
IRAK1, IRAK4, IRS1, IRS2, ITGAV, ITGB1, ITGB2, ITGB3, ITK, JAK2, JAK3, JUP, KALRN, KCNJ11, KCNQ1, KIT, KRAS, KSR1, KSR2, LAMB1, LATS1, LATS2, LCK, LEP, LIF,
LIMK1, LMTK1, LMTK3, LPL, LTBP4, LTK, LY6E, LYN, MAK, MAP1B, MAP2K1, MAP2K5, MAP2K7, MAP3K1, MAP3K10, MAP3K11, MAP3K14, MAP3K15, MAP3K19, MAP3K2, MAP3K20, MAP3K21, MAP3K3, MAP3K4, MAP3K5,
MAP3K7, MAP3K8, MAP4K3, MAPK1, MAPK10, MAPK11, MAPK14, MAPK15, MAPK3, MAPK4, MAPK6, MAPK8, MAPK9, MAPKAPK5, MARK2, MAST1, MAST4, MATK, MC4R, MEST, MINK1, MLXIPL, MSR1, MSTN, MUSK,
MYLK3, MYLK4, NEK10, NEK3, NEK4, NEK5, NEK6, NEK7, NEK9, NEUROD1, NFKB1, NFKBIA, NFKBIB, NFKBIE, NFKBIL1, NIM1K, NKX6-1, NLK, NMUR2, NOS2, NOTCH1, NPM1, NPR1, NPY1R, NPY5R,
NR0B2, NR1H2, NR1H3, NRAS, NRBP2, NRG1, NRIP1, NTRK1, NTRK3, NUAK1, OGA, OSBP2, OSBPL1A, OSBPL9, OSM, OXSR1, PACSIN1, PACSIN2, PAK1, PAK2, PAK3, PAK4, PAK5, PAK6, PCSK1N,
PDE3B, PDE4C, PDE8B, PDGFRA, PDGFRB, PDIK1L, PDPK1, PDPK2P, PDX1, PEX5, PFKFB1, PFKFB2, PHKG1, PHKG2, PIK3CA, PIK3R1, PIK3R3, PIM1, PIM3, PKDCC, PKIA, PKIG, PKMYT1, PKN1, PKN2,
PKN3, PLA2G10, PLK1, PLK2, PLK5, PLS3, PNCK, PNPLA2, PPARA, PPARG, PPFIA3, PPP1R12A, PPP1R16A, PRKAA1, PRKACA, PRKACB, PRKACG, PRKAR1A, PRKAR1B, PRKAR2A, PRKAR2B, PRKCA, PRKCB, PRKCD, PRKCE,
PRKCG, PRKCH, PRKCI, PRKCQ, PRKCZ, PRKD1, PRKD3, PRKY, PRL, PRLH, PSKH1, PSKH2, PSMD10, PSMD9, PTCH1, PTEN, PTK2, PTK2B, PTPN11, PTPRF, PTPRN, PXK, RAB8B, RAC1, RAF1,
RAPGEF4, RBP4, RBPJ, RET, RFX3, RFX6, RIOK3, RIPK1, ROCK1, ROCK2, ROR1, RPS6KA2, RPS6KA4, RPS6KA5, RPS6KB1, RPS6KC1, RXRA, RYK, SCAP, SCYL1, SCYL2, SCYL3, SFN, SGK1, SGK2,
SGK3, SH2B2, SHC1, SI, SIK1, SIK2, SIRT1, SLC30A1, SLK, SMAD2, SMAD3, SMARCC1, SMPD3, SNAP25, SNCA, SNCAIP, SOAT1, SOCS1, SOCS2, SOCS3, SORBS1, SPTAN1, SPTBN1, SPTBN4, SQSTM1,
SRC, SSTR5, STAT1, STAT3, STAT5A, STAT5B, STK11, STK17A, STK24, STK25, STK26, STK3, STK32B, STK38, STK4, STX1A, STXBP5L, SYK, SYT7, SYT9, SYTL4, TAOK1, TAOK2, TAP2, TBCK,
TCF7L2, TEC, TESK2, TEX14, TGFB1, TGFBR1, TGFBR2, TNF, TNFSF11, TNIK, TNK2, TNKS2, TNNI3K, TP53, TRAF6, TRH, TRIB1, TRIB3, TTBK1, TTBK2, UACA, UCN3, ULK1, ULK3, VGF,
VPS4B, WNK3, YWHAB, YWHAE, YWHAG, YWHAH, YWHAQ, YWHAZ
